Organism: Homo sapiens
Source: ChEA3 tissue library, upper GI
Content: genes co-expressed with the factor in samples of this tissue

Co-expressed genes (300):
RP11-438J1.1, NKX2-2, GHRL, PRKCG, HEPACAM2, CFC1, INSM1, TTR, ACSL1, CLUHP4, BTBD17, RP11-603J24.7, RP11-366M4.15, BP-2168N6.3, HINT1P1, HELT, UCN3, TSEN15P1, TMIGD1, CTA-242H14.1, SIGLEC15, NEUROD1, RPL23AP89, SLC38A8, DEPP1,
JTBP1, RPL21P66, RPS20P5, RP11-170N16.1, RPL12P25, RP11-211A18.1, TIMM8AP1, AC019129.1, ARHGEF39, C12orf42, OR8B1P, AC006548.19, CCL19, RP11-446P9.1, HMGB1P24, POU3F2, SMIM45, RPL12P1, MFSD6L, NOP56P3, FFAR1, ANKRD31, IGFBPL1, QPCT, CTD-2267D19.4,
VWA5B2, PARP4P2, CNNM1, RP11-69M1.4, VTN, CWC25, C1orf105, BBS12, HNRNPA1P76, RP11-566K19.8, BTG2, ABCC11, MORF4L1P1, PLIN1, TMA7, SLC35F3, RFX6, HMGCLL1, EGF, GPR160, RP11-1070A24.1, C12orf75, SPRY2, DACH2, RP11-3K24.1,
HNRNPA3P9, MS4A15, AC105402.3, PROX1, ISL1, MN1, RP11-19N8.2, RP11-481K16.2, RPL12P2, RAB39A, PMCHL2, CYP26B1, FFAR3, CPN1, PPP4R4, HSD17B7, CPE, RPL34P33, PHF1, AC145141.1, NANOGNBP3, NPAS4, ASAH1, PNPT1P1, FOXA2,
IARS2P1, HSD17B14, PDLIM4, DND1P1, PTPRN2, DSCAML1, RP4-620F22.3, MAGEH1, RP11-57C13.5, AL365181.1, KYAT1, ST8SIA4, EGR4, MRM1, GBA1LP, IGHVII-28-2, LEO1, SDHAF2, FAM186A, AP4B1, BHMT, CTD-2666L21.3, NFE2L3P1, NPHP4, FH,
HNRNPA1P41, AC007229.3, PDE8B, FARS2, TAFAZZIN, KCNH6, ZNF282, ZNF449, GPS2, RP11-555K12.2, ZNF574, DDT, AC068533.7, CIP2A, RP3-520B18.1, ADAMTSL1, PHKA2, CLU, SSTR3, RP11-452D2.2, DDX41, RPL35AP3, RTN4R, KRT8P30, ANKRD34B,
PCSK2, ZNF2, WDR91, C16orf86, LITAF, CECR2, RP11-368J21.3, TOMM70, MBD4, C1orf50, RPL39P34, CPQ, ABCC8, TMEM214, SCGN, DNAJA4, SGCZ, GPR18, LLNLF-173C4.2, RP11-288H12.3, CALY, LOXL3, NDUFAB1, ECI1, APH1B,
RPS26P15, ATP5MC3, RP11-844P9.2, FBXO2, FGF14, TBL1X, INSYN2A, PGM5P2, COL21A1, CHSY1, NHS, PCDHB12, MTND4P30, SERTAD4BP, PRMT9, FOLH1B, TRIL, RPS15AP6, YIPF2, ZNF844, CEP164P1, APELA, PSMG1, RTF1, KLHL32,
PPP1R1A, NPM1P24, SMC1B, CLCNKA, SEMA6D, MTIF3, AC109829.2, PLAG1, SNX17, MAPK8, CCDC22, RP11-161H23.8, TSPYL2, HMGN2P17, FASTKD1, CPT2, RARRES2, BTF3, LRRC55, NCKAP5, NPAS3, PGAM2, AL596220.1, PHGR1, AC009022.1,
HSPA6, FBXL4, CACNA2D2, POGZ, TMEM109, CHD1L, TERF1P4, GGH, MOK, AMOT, LA16C-431H6.6, COL13A1, GOLGA2P9, CCNJL, BOLL, RNF8, VPS16, MORC1, HMGB1P28, GLUD2, ZNF322, SLC25A11, CCDC154, TMEM201, COMMD3-BMI1,
RP11-111F16.2, SRRM4, MTND4LP5, YIPF1, MT1F, MIR1915HG, MZT2A, ZNF662, AC073410.1, RP1-223H12.5, PSMA7, RP11-611L7.2, TTC1, ALDH1A1, ZNF554, BFSP1, SLC10A1, CIROZ, SLC6A9, TEX22, ZNF184, PSD, DMRTC1B, CMTM8, RPL7AP60,
TBK1, AC016909.2, PHF20, AC005722.4, MAP3K15, RP11-465N4.2, HOXB8, PCNX4, ZNF789, MAPK6P2, NLGN4Y, STAU2, CMBL, COL9A1, NSUN5P2, GCLC, ST13P18, CNTN5, TMEM38A, RP5-1065J22.2, RPL21P38, TARBP1, RBPJ, ZBTB39, F2R

Transcription factor: ARX (aristaless related homeobox)
